# regulation of defense response to virus by host (GO:0050691)

Organism: Drosophila melanogaster
Source: FlyEnrichr library GO Biological Process 2018
Set type: genes annotated to a Gene Ontology biological process

Genes (13):
key IKKbeta Sting Mt2 Dcr-2 Tab2 Fadd Cdk9 imd Nup98-96 Stat92E Rel Dredd
